Organism: Drosophila melanogaster
Source: Alliance of Genome Resources disease annotations
Evidence codes: IEA electronic annotation

Associated genes (149):
- 5-HT1A (5-hydroxytryptamine (serotonin) receptor 1A): marker via orthology, IEA based on HTR1B (Hsa)
- 5-HT1B (5-hydroxytryptamine (serotonin) receptor 1B): marker via orthology, IEA based on HTR1B (Hsa)
- Acer (Angiotensin-converting enzyme-related): implicated via orthology, IEA based on ACE2 (Hsa)
- Adh (Alcohol dehydrogenase): marker via orthology, IEA based on Hpgd (Rno)
- Adhr (Adh-related): marker via orthology, IEA based on HPGD (Hsa), Hpgd (Rno)
- Alas (Aminolevulinate synthase): marker via orthology, IEA based on Alas1 (Rno)
- Ance-3 (Ance-3): implicated via orthology, IEA based on ACE2 (Hsa)
- ATPsynCF6 (ATP synthase, coupling factor 6): implicated via orthology, IEA based on Atp5pf (Rno)
- ATPsynCF6L (ATP synthase, coupling factor 6-like): implicated via orthology, IEA based on Atp5pf (Rno)
- Axn (Axin): implicated via orthology, IEA based on Axin2 (Rno)
- babo (baboon): implicated via orthology, IEA based on Tgfbr1 (Rno) | marker via orthology, IEA based on TGFBR1 (Hsa)
- blw (bellwether): implicated via orthology, IEA based on Atp5f1a (Rno)
- btl (breathless): implicated via orthology, IEA based on Fgfr1 (Rno)
- Calx (Na/Ca-exchange protein): marker via orthology, IEA based on SLC8A1 (Hsa)
- Ccn (Ccn): marker via orthology, IEA based on Ccn2 (Rno)
- CG14866 (uncharacterized protein): marker via orthology, IEA based on CD209 (Hsa)
- CG1764 (uncharacterized protein): implicated via orthology, IEA based on Ddah1 (Rno)
- CG18814 (uncharacterized protein): marker via orthology, IEA based on HPGD (Hsa), Hpgd (Rno)
- CG34355 (uncharacterized protein): marker via orthology, IEA based on THBD (Hsa)
- CG4842 (uncharacterized protein): marker via orthology, IEA based on HPGD (Hsa), Hpgd (Rno)
- CG7140 (uncharacterized protein): implicated via orthology, IEA based on G6pd (Rno)
- CG7497 (uncharacterized protein): marker via orthology, IEA based on PTGDR (Hsa), PTGER2 (Hsa) | implicated via orthology, IEA based on Ptgdr (Rno); IEA based on PTGIR (Hsa), Ptgir (Rno)
- CG7882 (uncharacterized protein): marker via orthology, IEA based on Slc2a4 (Rno)
- Col4a1 (Collagen type IV alpha 1): marker via orthology, IEA based on Col4a1 (Rno)
- CrebB (Cyclic-AMP response element binding protein B): implicated via orthology, IEA based on Creb1 (Rno)
- Cyp18a1 (Cytochrome P450 18a1): implicated via orthology, IEA based on CYP2J2 (Hsa)
- Cyp303a1 (Cytochrome P450 303a1): implicated via orthology, IEA based on CYP2J2 (Hsa)
- Cyp305a1 (Cytochrome P450 305a1): implicated via orthology, IEA based on CYP2J2 (Hsa)
- Dad (Daughters against dpp): marker via orthology, IEA based on Smad6 (Rno), Smad7 (Rno)
- dap (dacapo): marker via orthology, IEA based on Cdkn1b (Rno)
- Det (Deterin): implicated via orthology, IEA based on Birc5 (Rno) | marker via orthology, IEA based on BIRC5 (Hsa), Birc5 (Rno)
- Dhps (Deoxyhypusine synthase): marker via orthology, IEA based on DHPS (Hsa)
- Dif (Dorsal-related immunity factor): marker via orthology, IEA based on Rela (Rno)
- DJ-1alpha (DJ-1alpha): implicated via orthology, IEA based on Park7 (Rno)
- dj-1beta (dj-1beta): implicated via orthology, IEA based on Park7 (Rno)
- dl (dorsal): marker via orthology, IEA based on Rela (Rno)
- Drp1 (Dynamin related protein 1): marker via orthology, IEA based on Dnm1l (Rno)
- Dsp1 (Dorsal switch protein 1): implicated via orthology, IEA based on Hmgb1 (Rno)
- Eaat1 (Excitatory amino acid transporter 1): marker via orthology, IEA based on SLC1A5 (Hsa)
- eEF5 (eukaryotic translation elongation factor 5): marker via orthology, IEA based on EIF5A (Hsa), Eif5a (Rno)
- eg (eagle): marker via orthology, IEA based on ESR1 (Hsa)
- Egfr (Epidermal growth factor receptor): implicated via orthology, IEA based on Egfr (Rno) | marker via orthology, IEA based on EGFR (Hsa)
- emc (extra macrochaetae): implicated via orthology, IEA based on Id1 (Rno)
- ERp60 (Endoplasmic reticulum p60): marker via orthology, IEA based on Pdia3 (Rno)
- Fak (Focal adhesion kinase): implicated via orthology, IEA based on PTK2 (Hsa)
- Fbp2 (Fat body protein 2): marker via orthology, IEA based on HPGD (Hsa), Hpgd (Rno)
- Fis1 (Fission, mitochondrial 1): marker via orthology, IEA based on Fis1 (Rno)
- fzo (fuzzy onions): marker via orthology, IEA based on Mfn2 (Rno)
- gbb (glass bottom boat): marker via orthology, IEA based on Bmp7 (Rno)
- glob1 (globin 1): implicated via orthology, IEA based on HBB (Hsa) | marker via orthology, IEA based on Mb (Rno)
- Got1 (Glutamate oxaloacetate transaminase 1): marker via orthology, IEA based on Got1 (Rno)
- Got2 (Glutamate oxaloacetate transaminase 2): marker via orthology, IEA based on Got2 (Rno)
- Gpxl (Glutathione peroxidase-like): marker via orthology, IEA based on GPX3 (Hsa)
- HDAC1 (Histone deacetylase 1): marker via orthology, IEA based on HDAC1 (Hsa), HDAC2 (Hsa), Hdac1 (Rno)
- HDAC3 (Histone deacetylase 3): marker via orthology, IEA based on HDAC3 (Hsa)
- HDAC4 (Histone deacetylase 4): marker via orthology, IEA based on HDAC4 (Hsa), HDAC5 (Hsa), Hdac5 (Rno)
- Hex-C (Hexokinase C): marker via orthology, IEA based on Hk1 (Rno)
- Hex-t2 (Hexokinase testis 2): marker via orthology, IEA based on Hk1 (Rno)
- Hmgcr (HMG Coenzyme A reductase): implicated via orthology, IEA based on Hmgcr (Rno)
- Ho (Heme oxygenase): marker via orthology, IEA based on Hmox1 (Rno) | implicated via orthology, IEA based on HMOX1 (Hsa), Hmox1 (Rno)
- Hph (HIF prolyl hydroxylase): marker via orthology, IEA based on Egln1 (Rno), Egln3 (Rno)
- Hsc70-1 (Heat shock protein 70 cognate 1): implicated via orthology, IEA based on HSPA1A (Hsa), HSPA1B (Hsa)
- Hsp83 (Heat shock protein 83): marker via orthology, IEA based on Hsp90aa1 (Rno)
- htl (heartless): implicated via orthology, IEA based on Fgfr1 (Rno)
- iav (inactive): marker via orthology, IEA based on Trpv4 (Rno)
- if (inflated): marker via orthology, IEA based on ITGA5 (Hsa)
- InR (Insulin-like receptor): marker via orthology, IEA based on Igf1r (Rno)
- knk (knickkopf): marker via orthology, IEA based on THBD (Hsa)
- Lar (Leukocyte-antigen-related-like): marker via orthology, IEA based on PTPRD (Hsa), Ptprd (Rno)
- lectin-24A (lectin-24A): marker via orthology, IEA based on CD209 (Hsa)
- lectin-46Cb (lectin-46Cb): marker via orthology, IEA based on CD209 (Hsa)
- Mad (Mothers against dpp): marker via orthology, IEA based on Smad1 (Rno), Smad9 (Rno) | implicated via orthology, IEA based on Smad1 (Rno)
- Marf (Mitochondrial assembly regulatory factor): marker via orthology, IEA based on Mfn1 (Rno), Mfn2 (Rno)
- Med (Medea): marker via orthology, IEA based on Smad4 (Rno)
- mTor (mechanistic Target of rapamycin): implicated via orthology, IEA based on Mtor (Rno)
- Myc (Myc): implicated via orthology, IEA based on Myc (Rno)
- N (Notch): marker via orthology, IEA based on NOTCH1 (Hsa)
- nan (nanchung): marker via orthology, IEA based on Trpv4 (Rno)
- nec (necrotic): marker via orthology, IEA based on SERPINA1 (Hsa) | implicated via orthology, IEA based on Agt (Rno)
- Nep3 (Neprilysin 3): implicated via orthology, IEA based on Ece1 (Rno)
- Nepl12 (Neprilysin-like 12): implicated via orthology, IEA based on Ece1 (Rno)
- Nepl15 (Neprilysin-like 15): implicated via orthology, IEA based on Ece1 (Rno)
- Nepl19 (Neprilysin-like 19): implicated via orthology, IEA based on Ece1 (Rno)
- Nepl21 (Neprilysin-like 21): implicated via orthology, IEA based on Ece1 (Rno)
- Nepl7 (Neprilysin-like 7): implicated via orthology, IEA based on Ece1 (Rno)
- nero (nero): marker via orthology, IEA based on DOHH (Hsa), Dohh (Rno)
- Nos (Nitric oxide synthase): implicated via orthology, IEA based on NOS3 (Hsa) | marker via orthology, IEA based on Nos2 (Rno); IEA based on NOS2 (Hsa), NOS3 (Hsa), Nos3 (Rno)
- p120ctn (p120 catenin): marker via orthology, IEA based on CTNND1 (Hsa), Ctnnd1 (Rno)
- PCNA (Proliferating cell nuclear antigen): marker via orthology, IEA based on Pcna (Rno)
- PCNA2 (Proliferating cell nuclear antigen 2): marker via orthology, IEA based on Pcna (Rno)
- Pdcd4 (Programmed cell death 4): marker via orthology, IEA based on Pdcd4 (Rno)
- Pde11 (Phosphodiesterase 11): implicated via orthology, IEA based on Pde5a (Rno)
- Pdh (Photoreceptor dehydrogenase): marker via orthology, IEA based on HPGD (Hsa), Hpgd (Rno)
- pnr (pannier): marker via orthology, IEA based on GATA6 (Hsa), Gata4 (Rno), Gata6 (Rno)
- Pvf1 (PDGF- and VEGF-related factor 1): marker via orthology, IEA based on PDGFB (Hsa), Pdgfa (Rno), Pdgfb (Rno)
- Rho1 (Rho1): marker via orthology, IEA based on Rhoa (Rno)
- rl (rolled): implicated via orthology, IEA based on MAPK1 (Hsa), MAPK3 (Hsa)
- RyR (Ryanodine receptor): marker via orthology, IEA based on Ryr1 (Rno), Ryr2 (Rno)
- sax (saxophone): marker via orthology, IEA based on Acvrl1 (Rno) | implicated via orthology, IEA based on ACVRL1 (Hsa)
- scw (screw): marker via orthology, IEA based on Bmp7 (Rno)
- SERCA (Sarco/endoplasmic reticulum Ca(2+)-ATPase): implicated via orthology, IEA based on ATP2A2 (Hsa) | marker via orthology, IEA based on Atp2a2 (Rno)
- SerRS-m (Seryl-tRNA synthetase, mitochondrial): implicated via orthology, IEA based on SARS2 (Hsa)
- SerT (Serotonin transporter): implicated via orthology, IEA based on SLC6A4 (Hsa), Slc6a4 (Rno); IEA based on SLC6A4 (Hsa)
- Sh (Shaker): marker via orthology, IEA based on KCNA5 (Hsa) | implicated via orthology, IEA based on KCNA5 (Hsa), Kcna5 (Rno)
- shg (shotgun): marker via orthology, IEA based on CDH2 (Hsa), Cdh5 (Rno)
- sima (similar): marker via orthology, IEA based on Epas1 (Rno), Hif1a (Rno), Hif3a (Rno) | implicated via orthology, IEA based on EPAS1 (Hsa)
- Sms (Spermine synthase): marker via orthology, IEA based on SMS (Hsa)
- Sod2 (Superoxide dismutase 2 (Mn)): marker via orthology, IEA based on SOD2 (Hsa), Sod2 (Rno)
- Sox15 (Sox box protein 15): implicated via orthology, IEA based on SOX17 (Hsa) | marker via orthology, IEA based on SOX17 (Hsa), Sox17 (Rno)
- Spn27A (Serpin 27A): implicated via orthology, IEA based on Agt (Rno) | marker via orthology, IEA based on SERPINA1 (Hsa)
- Spn28B (Serpin 28B): implicated via orthology, IEA based on Agt (Rno) | marker via orthology, IEA based on SERPINA1 (Hsa)
- Spn28Da (Serpin 28Da): marker via orthology, IEA based on SERPINA1 (Hsa) | implicated via orthology, IEA based on Agt (Rno)
- Spn28Db (Serpin 28Db): marker via orthology, IEA based on SERPINA1 (Hsa)
- Spn28Dc (Serpin 28Dc): implicated via orthology, IEA based on SERPINE1 (Hsa), Serpine1 (Rno) | marker via orthology, IEA based on SERPINA1 (Hsa), SERPINE1 (Hsa)
- Spn28F (Serpin 28F): implicated via orthology, IEA based on Agt (Rno) | marker via orthology, IEA based on SERPINA1 (Hsa)
- Spn31A (Serpin 31A): marker via orthology, IEA based on SERPINA1 (Hsa) | implicated via orthology, IEA based on Agt (Rno)
- Spn38F (Serpin 38F): marker via orthology, IEA based on SERPINA1 (Hsa) | implicated via orthology, IEA based on Agt (Rno)
- Spn42Dc (Serpin 42Dc): implicated via orthology, IEA based on Agt (Rno)
- Spn42Dd (Serpin 42Dd): marker via orthology, IEA based on SERPINA1 (Hsa) | implicated via orthology, IEA based on Agt (Rno)
- Spn43Aa (Serpin 43Aa): marker via orthology, IEA based on SERPINA1 (Hsa) | implicated via orthology, IEA based on Agt (Rno)
- Spn47C (Serpin 47C): marker via orthology, IEA based on SERPINA1 (Hsa) | implicated via orthology, IEA based on Agt (Rno)
- Spn53F (Serpin 53F): implicated via orthology, IEA based on Agt (Rno) | marker via orthology, IEA based on SERPINA1 (Hsa)
- Spn55B (Serpin 55B): implicated via orthology, IEA based on Agt (Rno) | marker via orthology, IEA based on SERPINA1 (Hsa)
- Spn75F (Serpin 75F): implicated via orthology, IEA based on Serpina1 (Rno)
- Spn88Ea (Serpin 88Ea): marker via orthology, IEA based on SERPINA1 (Hsa) | implicated via orthology, IEA based on Agt (Rno)
- Spn88Eb (Serpin 88Eb): marker via orthology, IEA based on SERPINA1 (Hsa) | implicated via orthology, IEA based on Agt (Rno)
- spo (spook): marker via orthology, IEA based on Cyp1a1 (Rno)
- spok (spookier): marker via orthology, IEA based on Cyp1a1 (Rno)
- sr (stripe): marker via orthology, IEA based on EGR1 (Hsa), Egr1 (Rno)
- ss (spineless): marker via orthology, IEA based on AHR (Hsa) | implicated via orthology, IEA based on Ahr (Rno)
- Stat92E (Signal-transducer and activator of transcription protein at 92E): implicated via orthology, IEA based on Stat3 (Rno)
- sut1 (sugar transporter 1): marker via orthology, IEA based on Slc2a4 (Rno)
- sut2 (sugar transporter 2): marker via orthology, IEA based on Slc2a4 (Rno)
- sut3 (sugar transporter 3): marker via orthology, IEA based on Slc2a4 (Rno)
- Tak1 (TGF-beta activated kinase 1): marker via orthology, IEA based on Map3k7 (Rno)
- Takl1 (Tak1-like 1): marker via orthology, IEA based on Map3k7 (Rno)
- Task6 (TWIK-related acid-sensitive K[+] channel 6): implicated via orthology, IEA based on Kcnk3 (Rno)
- Task7 (TWIK-related acid-sensitive K[+] channel 7): implicated via orthology, IEA based on Kcnk3 (Rno)
- tfc (triforce): marker via orthology, IEA based on CD209 (Hsa)
- TkR86C (Tachykinin-like receptor at 86C): implicated via orthology, IEA based on Tacr2 (Rno)
- TkR99D (Tachykinin-like receptor at 99D): implicated via orthology, IEA based on Tacr1 (Rno), Tacr2 (Rno)
- tkv (thickveins): marker via orthology, IEA based on BMPR1A (Hsa), BMPR1B (Hsa)
- Top2 (Topoisomerase 2): marker via orthology, IEA based on Top2a (Rno)
- trp (transient receptor potential): implicated via orthology, IEA based on Trpc4 (Rno)
- Trpgamma (Transient receptor potential cation channel gamma): implicated via orthology, IEA based on Trpc4 (Rno)
- trpl (transient receptor potential-like): implicated via orthology, IEA based on Trpc4 (Rno)
- twi (twist): marker via orthology, IEA based on TWIST1 (Hsa), Twist1 (Rno)
- wit (wishful thinking): implicated via orthology, IEA based on BMPR2 (Hsa); IEA based on BMPR2 (Hsa), Bmpr2 (Rno)
- Zw (Zwischenferment): implicated via orthology, IEA based on G6pd (Rno)

Further genes annotated to more specific terms (9):
AdoR, anne, bin, CG11658, crc, Ets65A, Gcn2, PEK, Pten

Disease: pulmonary hypertension
A hypertension characterized by an increase of blood pressure in the pulmonary artery, pulmonary vein or pulmonary capillaries.
Identifier: DOID:6432
Synonyms: PHT
Parent terms: is a hypertension; is a lung disease
Child terms with annotated genes: persistent fetal circulation syndrome (3); primary pulmonary hypertension (15); pulmonary venoocclusive disease (8)
